regulation of hematopoietic stem cell differentiation
Sus scrofa, Gene Ontology annotations

Any process that modulates the frequency, rate or extent of hematopoietic stem cell differentiation.

Identifier: GO:1902036
Synonyms: regulation of haematopoietic stem cell differentiation; regulation of haemopoietic stem cell differentiation; regulation of hemopoietic stem cell differentiation
Parent terms: is a regulation of hematopoietic progenitor cell differentiation; is a regulation of stem cell differentiation
Regulates: regulates hematopoietic stem cell differentiation
Child terms with annotated genes: negative regulation of hematopoietic stem cell differentiation (4); positive regulation of hematopoietic stem cell differentiation (1)
Aspect: biological process
Evidence codes: IEA electronic annotation

Genes annotated directly: involved in, IEA (5):
- KAT5 (lysine acetyltransferase 5)
- PRKDC (protein kinase, DNA-activated, catalytic subunit)
- PUS7 (pseudouridine synthase 7)
- SETD1A (SET domain containing 1A, histone lysine methyltransferase)
- YTHDF2 (YTH N6-methyladenosine RNA binding protein F2)

Further genes annotated to more specific terms (5):
- TMSB4X (thymosin beta 4 X-linked)
- HSPA9 (heat shock protein family A (Hsp70) member 9)
- FOXC1 (forkhead box C1)
- TCF15 (transcription factor 15)
- NFE2L2 (NFE2 like bZIP transcription factor 2)
